GO term: hydroxypyruvate isomerase activity
Species: Macaca mulatta
Database: Gene Ontology annotations
Description: Catalysis of the reaction: 3-hydroxypyruvate = 2-hydroxy-3-oxopropanoate.
Identifier: GO:0008903
Parent terms: is a intramolecular oxidoreductase activity, interconverting aldoses and ketoses
Aspect: molecular function
Evidence codes: IBA biological aspect of ancestor; IEA electronic annotation

Genes annotated directly (1):
- HYI (hydroxypyruvate isomerase (putative)): enables, IBA; IEA
